PMC9703992-peerj-10-14124-s005.xlsx-gene Sets Cub To canonical-NFKB1 NFKB1
Homo sapiens, Enrichr library Rummagene transcription factors

Study: PMC9703992
Set type: gene sets mined from supplementary tables of open-access papers
Resource: https://rummagene.com/

Genes (84):
CACNA2D2, ITGA4, POU5F1B, ZBP1, CCND3, DDB1, FNTA, ZMPSTE24, PIK3R4, CFL2, MPP1, PAIP1, UBE2I, EEF1A1P5, MTF2, GPR153, SLC39A3, PLAU, PSMD5, POLR3H, CRK, MDM2, NFE2, RPS29, ARNT,
SOX5, SLC2A1, EEF1A1, HBEGF, HSPA4, IFITM3, CREB3L2, COXFA4L2, PABPC1, RAD52, TNFRSF10A, BST2, PRKAR2A, RB1, CD8A, PAN2, CYSLTR2, CAPG, RASA1, STAT6, OCRL, NAA30, CNP, LEF1, GAB1,
TNFRSF10C, PABPC3, NFKB1, STAM, GSS, CDC45, CETN2, PRKCQ, TNFRSF10B, JUNB, RXRB, ITGA2B, ODAD1, IQGAP1, CXCR2, POLH, IFITM1, PECR, RAP1A, PHLPP1, SF3A2, POU5F1, IFNG, MAP2K6, NCOR2,
FOXO1, ABHD11, SNAI1, CAT, GART, EXOC2, TNFRSF10D, HNF1B, CEP97
